CPOX-related neurovisceral and phototoxic porphyria
Homo sapiens, GenCC gene-disease validity submissions

Identifier: MONDO:0800180

Genes (1):
- CPOX (coproporphyrinogen oxidase): definitive (semidominant, ClinGen) PMID:7757079 PMID:8012360
